Organism: Homo sapiens
Source: Gene Ontology annotations
Aspect: molecular function
Evidence codes: IDA direct assay; IEA electronic annotation

Genes annotated directly (1):
- BMP10 (bone morphogenetic protein 10): enables, IDA PMID:17068149

Genes annotated directly: enables, IEA (5):
FADD, GPR17, MDM2, OPRD1, OPRK1

Further genes annotated to more specific terms (23):
RSPO2, BMP4, BMP6, BMP3, ELAPOR2, SMAD6, INHBA, CDH5, BMP5, CFC1B, NODAL, SMURF1, CRIPTO, SRC, FKBP1A, BMP2, BMP7, SCUBE3, CRIPTO3, PYCARD, CFC1, MAGI2, SMAD7

GO term: receptor serine/threonine kinase binding
Binding to a receptor that possesses protein serine/threonine kinase activity.
Identifier: GO:0033612
Parent terms: is a signaling receptor binding
Child terms with annotated genes: transmembrane receptor protein serine/threonine kinase binding (23)
